# PD083536

Organism: Homo sapiens
Source: Probes & Drugs

Targets (4):
- CYP2C19 (cytochrome P450 family 2 subfamily C member 19): biochemical pActivity 4.64
- LCK (LCK proto-oncogene, Src family tyrosine kinase): biochemical pActivity 5.16
- MAPK14 (mitogen-activated protein kinase 14): biochemical pActivity 8.7
- CYP2C9 (cytochrome P450 family 2 subfamily C member 9): biochemical pActivity 4.64
